Phenotype: obsolete decreased cilium motility in left-right organizer
Species: Xenopus laevis
Database: Xenbase phenotype annotations
Identifier: XPO:0133488

Genes whose perturbation gives this phenotype (1):
- wnt11b.L (wingless-type MMTV integration site family, member 11B L homeolog): morpholino injection PMID:24058481
